Organism: Homo sapiens
Source: BloodGen3 blood transcription modules
Method: co-expression across 16 blood transcriptome conditions

Genes (83):
- ABCD3 (ATP binding cassette subfamily D member 3)
- ADAMTS4 (ADAM metallopeptidase with thrombospondin type 1 motif 4)
- AFAP1 (actin filament associated protein 1)
- ARB2A (ARB2 cotranscriptional regulator A)
- ARID5A (AT-rich interaction domain 5A)
- ARMC8 (armadillo repeat containing 8)
- ARPC4 (actin related protein 2/3 complex subunit 4)
- ARPP19 (cAMP regulated phosphoprotein 19)
- ATP5MG (ATP synthase membrane subunit g)
- AUH (AU RNA binding methylglutaconyl-CoA hydratase)
- BAG6 (BAG cochaperone 6)
- BEX1 (brain expressed X-linked 1)
- BMP2K (BMP2 inducible kinase)
- CALML4 (calmodulin like 4)
- CC2D1A (coiled-coil and C2 domain containing 1A)
- CHMP3 (charged multivesicular body protein 3)
- CPM (carboxypeptidase M)
- CSNK2A1 (casein kinase 2 alpha 1)
- DDR1 (discoidin domain receptor tyrosine kinase 1)
- DEDD (death effector domain containing)
- DENND2B (DENN domain containing 2B)
- DNAI2 (dynein axonemal intermediate chain 2)
- DYDC2 (DPY30 domain containing 2)
- DYNLT5 (dynein light chain Tctex-type family member 5)
- EFNA4 (ephrin A4)
- EIF5 (eukaryotic translation initiation factor 5)
- FEZ1 (fasciculation and elongation protein zeta 1)
- FXYD5 (FXYD domain containing ion transport regulator 5)
- GCM1 (GCM transcription factor 1)
- H2BC11 (H2B clustered histone 11)
- HIGD1A (HIG1 hypoxia inducible domain family member 1A)
- HOXB6 (homeobox B6)
- HTRA2 (HtrA serine peptidase 2)
- IRF2 (interferon regulatory factor 2)
- IRF2BP2 (interferon regulatory factor 2 binding protein 2)
- KRTAP20-2 (keratin associated protein 20-2)
- LGALS12 (galectin 12)
- LOC440258
- LOC642082
- LOC644117
- LOC644482
- LOC644846
- LOC646135
- LOC647890
- LOC653073
- LOC653720
- LOC654161
- LOC654260
- LYPD1 (LY6/PLAUR domain containing 1)
- HS.436060
- HS.436679
- HS.557590
- HS.558911
- HS.561130
- HS.573549
- HS.576373
- MBP (myelin basic protein)
- MIGA2 (mitoguardin 2)
- OLFM1 (olfactomedin 1)
- PDGFA (platelet derived growth factor subunit A)
- PHF1 (PHD finger protein 1)
- PIGA (phosphatidylinositol glycan anchor biosynthesis class A)
- PPFIA1 (PPFI scaffold protein A1)
- PRR3 (proline rich 3)
- RAB4B (RAB4B, member RAS oncogene family)
- RGS6 (regulator of G protein signaling 6)
- RNF214 (ring finger protein 214)
- RO60 (Ro60, Y RNA binding protein)
- SF3B1 (splicing factor 3b subunit 1)
- SLC25A20 (solute carrier family 25 member 20)
- STMN2 (stathmin 2)
- STX5 (syntaxin 5)
- SURF2 (surfeit 2)
- TASOR (transcription activation suppressor)
- TCTA (T cell leukemia translocation altered)
- TIMM10B (translocase of inner mitochondrial membrane 10B)
- TINCR (TINCR ubiquitin domain containing)
- TRIM13 (tripartite motif containing 13)
- TRIO (trio Rho guanine nucleotide exchange factor)
- UBC (ubiquitin C)
- ZFAND2B (zinc finger AN1-type containing 2B)
- ZNF10 (zinc finger protein 10)
- ZNF473 (zinc finger protein 473)

Module: M16.17 Gene transcription
Module aggregate: A17
